Organism: Homo sapiens
Source: miEAA, GO Annotations indirect mature

microRNAs (123):
hsa-miR-124-3p hsa-miR-1272 hsa-miR-1273h-5p hsa-miR-1275 hsa-miR-1307-3p hsa-miR-130b-5p hsa-miR-1321 hsa-miR-1322 hsa-miR-1343-5p hsa-miR-147a hsa-miR-148b-3p hsa-miR-149-3p hsa-miR-181d-3p hsa-miR-1827 hsa-miR-185-5p hsa-miR-1908-5p hsa-miR-212-5p hsa-miR-23a-5p hsa-miR-23b-5p hsa-miR-24-3p hsa-miR-30b-3p hsa-miR-30c-1-3p hsa-miR-30c-2-3p hsa-miR-3122 hsa-miR-3144-5p
hsa-miR-3189-3p hsa-miR-326 hsa-miR-330-5p hsa-miR-335-5p hsa-miR-3616-3p hsa-miR-3689a-3p hsa-miR-3689b-3p hsa-miR-3689c hsa-miR-383-3p hsa-miR-3913-5p hsa-miR-3929 hsa-miR-3940-5p hsa-miR-3941 hsa-miR-3960 hsa-miR-4275 hsa-miR-4291 hsa-miR-4300 hsa-miR-4306 hsa-miR-4330 hsa-miR-4428 hsa-miR-4445-3p hsa-miR-4467 hsa-miR-4478 hsa-miR-4494 hsa-miR-4507
hsa-miR-450a-1-3p hsa-miR-452-3p hsa-miR-4525 hsa-miR-4639-3p hsa-miR-4644 hsa-miR-4649-3p hsa-miR-4655-5p hsa-miR-466 hsa-miR-4665-5p hsa-miR-4667-5p hsa-miR-4672 hsa-miR-4680-5p hsa-miR-4687-5p hsa-miR-4700-5p hsa-miR-4706 hsa-miR-4722-5p hsa-miR-4723-5p hsa-miR-4728-5p hsa-miR-4730 hsa-miR-4739 hsa-miR-4749-5p hsa-miR-4753-3p hsa-miR-4756-5p hsa-miR-4768-3p hsa-miR-499b-5p
hsa-miR-5008-5p hsa-miR-5010-5p hsa-miR-514a-5p hsa-miR-515-5p hsa-miR-519d-5p hsa-miR-519e-5p hsa-miR-545-3p hsa-miR-548al hsa-miR-5591-5p hsa-miR-5695 hsa-miR-5698 hsa-miR-625-5p hsa-miR-637 hsa-miR-6513-5p hsa-miR-663a hsa-miR-665 hsa-miR-6726-5p hsa-miR-6768-5p hsa-miR-6770-3p hsa-miR-6777-5p hsa-miR-6779-5p hsa-miR-6780a-5p hsa-miR-6784-5p hsa-miR-6785-5p hsa-miR-6787-5p
hsa-miR-6788-5p hsa-miR-6799-5p hsa-miR-6808-5p hsa-miR-6825-5p hsa-miR-6839-3p hsa-miR-6851-3p hsa-miR-6856-3p hsa-miR-6870-5p hsa-miR-6883-5p hsa-miR-6889-5p hsa-miR-6893-5p hsa-miR-7106-5p hsa-miR-7111-5p hsa-miR-7155-5p hsa-miR-7160-3p hsa-miR-7160-5p hsa-miR-8072 hsa-miR-8089 hsa-miR-887-5p hsa-miR-9-5p hsa-miR-920 hsa-miR-939-5p hsa-miR-940

microRNA set: organic cation transmembrane transporter activity (GO:0015101)
